microRNA set: FAM129A
Species: Homo sapiens
Database: miEAA, NPInter mature

microRNAs (93):
hsa-miR-1-3p hsa-miR-106a-3p hsa-miR-106b-3p hsa-miR-1179 hsa-miR-124-3p hsa-miR-125b-1-3p hsa-miR-126-3p hsa-miR-1278 hsa-miR-128-3p hsa-miR-129-1-3p hsa-miR-129-2-3p hsa-miR-130a-3p hsa-miR-130b-3p hsa-miR-1323 hsa-miR-138-2-3p hsa-miR-144-3p hsa-miR-148a-3p hsa-miR-17-3p hsa-miR-1915-3p hsa-miR-1972 hsa-miR-200c-3p hsa-miR-206 hsa-miR-20a-3p hsa-miR-20b-3p hsa-miR-25-3p
hsa-miR-301a-3p hsa-miR-301b-3p hsa-miR-30a-3p hsa-miR-30d-3p hsa-miR-30e-3p hsa-miR-3146 hsa-miR-3163 hsa-miR-3168 hsa-miR-32-3p hsa-miR-329-3p hsa-miR-33a-3p hsa-miR-33b-3p hsa-miR-340-3p hsa-miR-362-3p hsa-miR-363-3p hsa-miR-367-3p hsa-miR-371a-3p hsa-miR-373-3p hsa-miR-379-3p hsa-miR-382-3p hsa-miR-411-3p hsa-miR-4266 hsa-miR-4282 hsa-miR-4295 hsa-miR-431-3p
hsa-miR-433-3p hsa-miR-452-3p hsa-miR-454-3p hsa-miR-483-3p hsa-miR-507 hsa-miR-516b-3p hsa-miR-518d-3p hsa-miR-518e-3p hsa-miR-518f-3p hsa-miR-519a-3p hsa-miR-519b-3p hsa-miR-519c-3p hsa-miR-519d-3p hsa-miR-520c-3p hsa-miR-522-3p hsa-miR-523-3p hsa-miR-526a-5p hsa-miR-526b-3p hsa-miR-548a-3p hsa-miR-548e-3p hsa-miR-548f-3p hsa-miR-548g-3p hsa-miR-548m hsa-miR-548o-3p hsa-miR-548t-5p
hsa-miR-550a-3p hsa-miR-557 hsa-miR-576-3p hsa-miR-578 hsa-miR-595 hsa-miR-600 hsa-miR-607 hsa-miR-613 hsa-miR-616-3p hsa-miR-623 hsa-miR-647 hsa-miR-744-3p hsa-miR-888-3p hsa-miR-92a-1-5p hsa-miR-92b-3p hsa-miR-93-3p hsa-miR-99a-3p hsa-miR-99b-3p
